# Macrophage, Fetal liver

Organism: Homo sapiens
Source: CellMarker 2.0
Tissue: Fetal liver
Condition: normal

Marker genes (3):
- CCR2 (C-C motif chemokine receptor 2): experiment (PMID 32690901)
- S100A8 (S100 calcium binding protein A8): experiment (PMID 32690901)
- SELL (selectin L): reported as CD62L; experiment (PMID 32690901)

Cell Ontology: CL:0000235
Papers: Comparative analysis of cell lineage differentiation during hepatogenesis in humans and mice at the single-cell transcriptome level. Cell research 2020 (PMID 32690901)
